GO term: 3-hydroxyisobutyrate dehydrogenase activity
Species: Caenorhabditis elegans
Database: Gene Ontology annotations
Description: Catalysis of the reaction: 3-hydroxy-2-methylpropanoate + NAD+ = 2-methyl-3-oxopropanoate + NADH + H+.
Identifier: GO:0008442
Parent terms: is a oxidoreductase activity, acting on the CH-OH group of donors, NAD or NADP as acceptor
Aspect: molecular function
Evidence codes: IBA biological aspect of ancestor; IEA electronic annotation

Genes annotated directly (1):
- B0250.5 (putative 3-hydroxyisobutyrate dehydrogenase, mitochondrial): enables, IEA; IBA
